# phosphopeptides

Organism: Homo sapiens
Source: Harmonizome dataset GeneRIF Biological Term Annotations
Set type: biological term
Association: gene-biological term associations from literature-supported statements describing functions of genes
Measurement: association by literature curation

Genes (8):
APP, ATRIP, BRAT1, BRCA1, BTRC, DDX54, MAPT, STAT3
